Organism: Xenopus tropicalis
Source: Gene Ontology annotations
Aspect: biological process
Evidence codes: IBA biological aspect of ancestor

Genes annotated directly: involved in, IBA (6):
- cacng5 (calcium channel, voltage-dependent, gamma subunit 5)
- cacng4 (calcium channel, voltage-dependent, gamma subunit 4)
- cacng3 (calcium channel, voltage-dependent, gamma subunit 3)
- cacng8 (calcium channel, voltage-dependent, gamma subunit 8)
- cacng2 (calcium channel, voltage-dependent, gamma subunit 2)
- cacng7 (calcium channel, voltage-dependent, gamma subunit 7)

Further genes annotated to more specific terms (4):
- kcnmb1 (potassium channel subfamily M regulatory beta subunit 1)
- kcnmb2 (potassium channel subfamily M regulatory beta subunit 2)
- kcnmb3 (potassium channel subfamily M regulatory beta subunit 3)
- kcnmb4 (potassium channel subfamily M regulatory beta subunit 4)

GO term: transmission of nerve impulse
The neurological system process in which a signal is transmitted through the nervous system by a combination of action potential propagation and synaptic transmission.
Identifier: GO:0019226
Synonyms: conduction of nerve impulse; signal transmission along a neuron
Parent terms: is a nervous system process; part of cell communication
Child terms with annotated genes: neuronal action potential (4)
